GO term: AIM2 inflammasome complex assembly
Species: Bos taurus
Database: Gene Ontology annotations
Description: The aggregation, arrangement and bonding together of a set of components to form the AIM2 inflammasome complex.
Identifier: GO:0140970
Parent terms: is a protein-containing complex assembly
Aspect: biological process
Evidence codes: IEA electronic annotation

Genes annotated directly (1):
- CASP1 (caspase 1): involved in, IEA
